# KLRC3

Organism: Homo sapiens
Source: miEAA, miRTarBase mature

microRNAs (39):
- hsa-miR-335-5p
- hsa-miR-369-3p
- hsa-miR-374a-5p
- hsa-miR-374b-5p
- hsa-miR-548a-3p
- hsa-miR-548a-5p
- hsa-miR-548ab
- hsa-miR-548ad-5p
- hsa-miR-548ae-5p
- hsa-miR-548ak
- hsa-miR-548am-5p
- hsa-miR-548ap-5p
- hsa-miR-548aq-5p
- hsa-miR-548ar-3p
- hsa-miR-548ar-5p
- hsa-miR-548as-5p
- hsa-miR-548au-5p
- hsa-miR-548av-5p
- hsa-miR-548ay-5p
- hsa-miR-548az-3p
- hsa-miR-548b-5p
- hsa-miR-548bb-5p
- hsa-miR-548c-5p
- hsa-miR-548d-5p
- hsa-miR-548e-3p
- hsa-miR-548f-3p
- hsa-miR-548h-5p
- hsa-miR-548i
- hsa-miR-548j-5p
- hsa-miR-548k
- hsa-miR-548l
- hsa-miR-548o-5p
- hsa-miR-548w
- hsa-miR-548y
- hsa-miR-5582-3p
- hsa-miR-559
- hsa-miR-5692b
- hsa-miR-5692c
- hsa-miR-8054
